syndromic X-linked intellectual developmental disorder, Snijders Blok type
Danio rerio, Alliance of Genome Resources disease annotations

A syndromic X-linked intellectual disability characterized by mildly to severely impaired intellectual development with variable other features including brain abnormalities, microcephaly, hypotonia, movement disorder and/or spasticity, ventricular enlargement, hypoplasia, and behavioral problems that has material basis in heterozygous or hemizygous mutation in the DDX3X gene on Xp11. It occurs predominantly in females.

Identifier: DOID:0070777
Synonyms: DDX3X-RELATED CONDITION; DDX3X-RELATED DISORDERS; DDX3X-RELATED NEURODEVELOPMENTAL DISORDER; DDX3X-RELATED X-LINKED INTELLECTUAL DISABILITY; INTELLECTUAL DEVELOPMENTAL DISORDER, X-LINKED, SYNDROMIC, SNIJDERS BLOK TYPE; INTELLECTUAL DISABILITY, X-LINKED 102
Parent terms: is a syndromic X-linked intellectual disability
Evidence codes: IEA electronic annotation

Associated genes (2):
- ddx3xa (DEAD-box helicase 3 X-linked a): implicated via orthology, IEA based on DDX3X (Hsa), Ddx3x (Mmu)
- ddx3xb (DEAD-box helicase 3 X-linked b): implicated via orthology, IEA based on DDX3X (Hsa), Ddx3x (Mmu)
